Organism: Caenorhabditis elegans
Source: Gene Ontology annotations
Aspect: molecular function
Evidence codes: IBA biological aspect of ancestor

Genes annotated directly (1):
- slc-25A37 (Mitoferrin): enables, IBA

GO term: ferrous iron transmembrane transporter activity
Enables the transfer of ferrous iron (Fe(II) or Fe2+) ions from one side of a membrane to the other.
Identifier: GO:0015093
Parent terms: is a iron ion transmembrane transporter activity
